Hereditary motor and sensory neuropathy, Okinawa type
Homo sapiens, Orphanet rare diseases and associated genes

Hereditary motor and sensory neuropathy, Okinawa type is a rare, genetic, axonal hereditary motor and sensory neuropathy characterized by the adult-onset of slowly progressive, symmetric, proximal dominant muscle weakness and atrophy, painful muscle cramps, fasciculations and distal sensory impairment, mostly (but not exclusively) in individuals (and their descendents) from the Okinawa region in Japan. Absent deep tendon reflexes, elevated creatine kinase levels and autosomal dominant inheritance are also characteristic.

Identifier: ORPHA:90117
Parent terms: is a Autosomal dominant hereditary axonal motor and sensory neuropathy

Associated genes (1):
- TFG (trafficking from ER to golgi regulator): disease-causing germline mutation(s), PMID:22883144
